Organism: Homo sapiens
Source: Harmonizome dataset NURSA Protein-Protein Interactions
Set type: interacting protein
Association: protein-protein associations by co-occurrence of proteins in complexes recovered using IP-MS
Measurement: protein complex by immuno-precipitation followed by mass spectrometry

Genes (4):
TPM4 ALPI TBC1D15 MYH14

Gene set: LMO7
LIM domain 7. This gene encodes a protein containing a calponin homology (CH) domain, a PDZ domain, and a LIM domain, and may be involved in protein-protein interactions. Several alternatively spliced transcript variants encoding different isoforms have been found for this gene, however, the full-length nature of some variants is not known. [provided by RefSeq, Jan 2009] (NCBI Entrez Gene Database, 4008)
Link: http://www.ncbi.nlm.nih.gov/gene/4008
